Set: SMZ-1
Species: Homo sapiens
Database: Enrichr library DepMap WG CRISPR Screens Broad CellLines 2019
Set type: genes whose CRISPR knockout reduces the fitness of a cancer cell line
Resource: https://depmap.org/

Genes (468):
EIPR1, ACTR5, SUZ12, ATG9A, H2BC18, PYGM, DCAF15, UNC13D, PFDN4, MOGS, CWC25, OSBPL7, CDH15, STN1, SRD5A3, UCHL5, SLC35G6, TBL1XR1, CYP4F11, OXLD1, TADA1, PTTG1, RELA, TMEM131, ZACN,
ATP6V0D1, DCPS, SLC14A2, METTL23, CCDC43, GSDMB, GOLGA6L6, CCL3L3, UBE2Z, DYRK1A, VPS8, FADD, BICDL2, TADA2B, SCNM1, PFAS, SLC6A6, KRT33A, RANBP1, PNPO, NUP188, NCOA5, PEBP1, PARL, PCGF5,
PAXIP1, RPIA, SP110, KIF20A, SMARCAD1, GPAT2, IL12RB2, RRAGC, KHDC4, YTHDF2, CTDNEP1, HNRNPA2B1, C18orf32, MTA2, FLII, WDR59, AMY2A, ZNF34, PXN, GPHRA, ZNF629, PRR15L, CCNT1, GFPT1, MYO18A,
RSRC1, GAPVD1, EIF4E2, REEP2, EPC2, MED25, MED13, SLC35E2A, BTAF1, ERCC4, LCE1E, ATP1B3, WDR88, STAMBP, KRT72, ITGB3, POLE3, AP1G1, E2F1, RPL22L1, IPPK, PTPN1, SPAG5, MTMR3, C16orf86,
FBXO42, RELB, LGALS9B, NCOR1, ACTG1, PIGS, KPNA6, CCR2, PYCR1, PITPNB, ZC3H11A, FBXW11, OR2T33, MBD2, TRNAU1AP, STH, KDSR, NFKB1, DROSHA, CEP68, TAF6L, RABGEF1, UBE2T, MCRIP1, FANCD2,
CLTB, NCOA4, H3-3B, LCN10, ALG12, OTULIN, ASB3, CD27, HNRNPA1L2, PAICS, RASL10B, BRD2, VPS72, KRTAP19-3, UBE2C, RAC3, EZH2, FANCF, LLPH, ARHGAP45, GPI, DENND4A, KLHL7, RAB7A, RAB5C,
MKLN1, KCNK4, CASC3, TFAP4, MED16, ZC3H3, HDAC7, ATP5MG, MSH2, CCDC6, ELOA, GALNS, NUP50, SCO1, TBC1D28, TGFBRAP1, MINDY2, SPRR2G, MED13L, VAC14, CERS2, RAB18, UBE2O, GNB2, TUFT1,
ZDHHC7, DRG2, FAM219A, HEXIM2, FN3K, TLK2, SETD1B, SLC35G3, RBSN, SMUG1, PTP4A2, CTC1, JPH4, KRTAP1-3, ZNF226, PGAM5, GTSE1, TRPV2, MARCHF5, ALDH3B2, TXN2, PICALM, FIBP, GFI1, MAP2K7,
CCND2, C19orf25, TEAD4, KXD1, TIPARP, APC, MATR3, DPH1, NMNAT1, GPR137, SMG8, PI4KB, AK2, ADAT3, ZNF638, CENPP, SUPT7L, H2BC21, PCNX3, ARF1, TFAP2E, SH3GL1, SLC25A1, RSAD1, RAB14,
HADHA, HTRA2, PTMA, NEK6, CNTNAP1, CARM1, KRT16, PIAS1, NT5C, TRIP13, RHOF, DPH2, PPHLN1, GIGYF1, CSNK2A1, PSAT1, VPS36, HAP1, VKORC1L1, WRN, KRTAP10-1, BTF3, H2BC10, PNRC2, FANCE,
FMNL1, RB1CC1, UBIAD1, KIF18B, ASIC2, FBXO7, TIAL1, PRUNE1, VPS16, NXT1, LRRC8E, NIPBL, ZNF281, ARID5A, TAF3, BRMS1, FRG1, FANCA, LARP1, GGNBP2, UMPS, POLQ, EFHC1, SLC20A1, TWF1,
VPS54, OPA1, TLCD1, IMPDH1, RAD54L2, SAP130, NCDN, CHTF18, TEPSIN, CENPO, NISCH, VDAC1, WBP1L, DHX30, TEKT2, MIEF2, SET, SCAF4, KRTAP4-11, ATG13, CHP1, CDK12, MIGA2, CLK2, PTDSS1,
BRAP, AAAS, SCYL1, SUDS3, FEM1A, RBM33, TGFBR1, EML2-AS1, TNPO1, WASHC4, CYP4F2, RHOA, ATMIN, H3C2, WASHC3, ZC3H13, STX4, CFAP77, PIP5K1A, PLEKHM1, MMP28, SPDYE1, MAD2L1BP, ARMH3, NPIPB5,
ZBTB7A, ELOVL1, TVP23C, MDC1, RAB4A, LTB4R2, TRIM39, CRX, MCM10, RRAGA, NAGLU, MED23, LSM10, ACTR3, SP1, PSRC1, IKBKB, BRIP1, PRKCSH, DTX2, TMEM240, MYCBP, ELAVL1, F2, HNRNPA1,
ZNF3, ARID2, GAS2L2, TROAP, OGFOD1, PALB2, DSCC1, RFFL, CACNA1G, MON2, RNF123, RER1, OR10C1, CAPN9, TASOR2, ITGB5, PRDM1, NPM3, MBNL1, NSD1, LIN54, FBXL6, GLRX3, SLC9D1, BRD9,
RNF31, TRAPPC2L, GPR179, RAB21, LGALS3BP, AARSD1, TSSK4, H2BC3, FCGR1BP, DLST, STT3B, UROS, CNOT11, KCNJ4, IRF4, FPGS, ANKRD11, H2AJ, SLC16A1, TMEM132E-DT, ZFP36L2, STRA13, CNP, HS6ST1, TGFA,
SDHAF1, ZNF506, TBX21, SSB, GPX2, OR2T35, PSMF1, NSMCE4A, RFK, STXBP3, ATXN7L3, TP53BP1, PTAR1, RPL13A, ARHGAP23, HASPIN, H3-5, EMC6, KMT2D, KRT31, TBC1D29P, PIGW, PACS1, DGCR8, BIRC6,
CCDC144A, ABCA12, ANKH, KRTAP10-9, AP1G2, RAB10, TARBP2, AMBRA1, TSTD1, BORCS7, WAPL, MCRS1, CBLN1, SLC7A1, CRIPT, GIP, SUCLG1, POM121C, MTCH2, RAB1B, YJEFN3, MED31, CCL4L2, CRP, TRADD,
ADAR, SATB2, KRTAP5-9, SH3BP1, PIP4K2B, PGBDF, TP63, EAF1, TAMALIN, KCNA10, CD2BP2, DIDO1, CHUK, HAX1, TBKBP1, BCCIP, TAF12, USE1
